Organism: Drosophila melanogaster
Source: FlyEnrichr library GO Biological Process 2018
Set type: genes annotated to a Gene Ontology biological process

Genes (64):
- Act42A (Actin 42A)
- Act57B (Actin 57B)
- Act5C (Actin 5C)
- ALiX (ALG-2 interacting protein X)
- alphaSnap (alpha Soluble NSF attachment protein)
- alphaTub84D (alpha-Tubulin at 84D)
- Apc2 (Adenomatous polyposis coli 2)
- aurB (aurora B)
- Bap55 (Brahma associated protein 55kD)
- borr (borealin-related)
- Caf1-55 (Chromatin assembly factor 1, p55 subunit)
- Cap-G (Chromosome associated protein G)
- CG10068 (uncharacterized protein)
- CG17493 (uncharacterized protein)
- CG30183 (uncharacterized protein)
- CG31802 (uncharacterized protein)
- CG7236 (uncharacterized protein)
- chic (chickadee)
- Cnb (Centrobin)
- CycB (Cyclin B)
- CycB3 (Cyclin B3)
- Det (Deterin)
- dia (diaphanous)
- Drp1 (Dynamin related protein 1)
- dup (double parked)
- Fad2 (Fad2)
- feo (fascetto)
- gammaCOP (Coat Protein (coatomer) gamma)
- Incenp (Inner centromere protein)
- l(2)gd1 (lethal (2) giant discs 1)
- Mink (Mitotic spindle and nuclear protein)
- Myb (Myb oncogene-like)
- Nipped-A (Nipped-A)
- Ocrl (Oculocerebrorenal syndrome of Lowe)
- pav (pavarotti)
- pbl (pebble)
- pim (pimples)
- Pkn (Protein kinase N)
- pnut (peanut)
- Rab1 (Rab1)
- Rab35 (Rab35)
- rho (rhomboid)
- Rho1 (Rho1)
- Rok (Rho kinase)
- Rop (Ras opposite)
- sau (sauron)
- scra (scraps)
- Sec5 (Secretory 5)
- Septin1 (Septin 1)
- Septin2 (Septin 2)
- Septin4 (Septin 4)
- Septin5 (Septin 5)
- shrb (shrub)
- Slik (Sterile20-like kinase)
- sqh (spaghetti squash)
- sti (sticky)
- stmA (stambha A)
- Synd (Syndapin)
- Syx1A (Syntaxin 1A)
- Syx5 (Syntaxin 5)
- thr (three rows)
- tsr (twinstar)
- tum (tumbleweed)
- zip (zipper)

Gene set: mitotic cytokinesis (GO:0000281)
